# nodular ganglioneuroblastoma

Organism: Rattus norvegicus
Source: Rat Genome Database disease ontology annotations
Evidence codes: ISO sequence orthology

Genes annotated directly (1):
- Alk (ALK receptor tyrosine kinase): ISO from ClinVar PMID:18923523

Identifier: DOID:5193
Parent terms: is a ganglioneuroblastoma
